CD72 (Homo sapiens): relations recorded in curated interaction databases

CD72 interacts with ATP6AP2 (IntAct/BioGRID) [PMID 32296183]; BIK (IntAct/BioGRID) [PMID 32296183]; BLNK (BioGRID/HPRD) [PMID 10820378]; CALML3 (IntAct/BioGRID) [PMID 28514442]; CD5 (IntAct/BioGRID/HPRD) [PMID 1711157]; CGRRF1 (IntAct/BioGRID) [PMID 32296183]; CLDN7 (IntAct/BioGRID) [PMID 32296183]; CREB3L1 (IntAct/BioGRID) [PMID 32296183]; GPR152 (IntAct/BioGRID) [PMID 32296183]; GRAMD1C (IntAct/BioGRID) [PMID 32296183]; GRB2 (HPRD) [PMID 9740800, 10820378]; HMGA1 (IntAct/BioGRID) [PMID 30021884]; KLHL15 (IntAct/BioGRID) [PMID 28514442, 33961781]; LHFPL5 (IntAct/BioGRID) [PMID 32296183]; LMNA (BioGRID) [PMID 24623722]; LRRC25 (IntAct/BioGRID) [PMID 32296183]; LSMEM2 (IntAct/BioGRID) [PMID 32296183]; LYN (BioGRID) [PMID 9590210]; MS4A3 (IntAct/BioGRID) [PMID 32296183]; MS4A7 (IntAct/BioGRID) [PMID 32296183]; NRG1 (IntAct/BioGRID) [PMID 32296183]; PTPN6 (BioGRID/HPRD) [PMID 9590210, 11114375, 11356834, 12882840]; SEMA4D (BioGRID/HPRD) [PMID 11114375, 12882840]; SIGLEC10 (IntAct/BioGRID) [PMID 28514442, 33961781]; SPACA1 (IntAct/BioGRID) [PMID 32296183].
CD72 interacts with SYK (BioGRID) [PMID 9590210]; TAF1 (BIND) [PMID 12808131]; TRUB1 (BioGRID) [PMID 33961781].